# BUB1 (BUB1 mitotic checkpoint serine/threonine kinase)

Organism: Homo sapiens
Source: KEA3, prePPI library
Content: binding partners predicted by PrePPI

Interacting proteins (745):
AATF, ABL2, ACD, ACTL6A, ACVRL1, ADD1, ADD2, AKAP8, AKT1, ANAPC1, ANAPC10, ANAPC5, ANAPC7, ANLN, ANP32B, ANP32E, AOPEP, AP1B1, AP2B1, AP3B1, AP4B1, APBB1, APBB2, APC, APP,
ARHGAP6, ARHGEF2, ARIH2, ARRB1, ASF1B, ASPM, ATM, ATR, ATRIP, AURKA, AURKAIP1, AURKB, BAAT, BARD1, BCAR1, BCCIP, BCL2, BCL6, BCOR, BIRC5, BLM, BMP4, BMP7, BMPR2, BORA,
BPTF, BRCA1, BRCA2, BRCC3, BRIP1, BRSK1, BUB1, BUB1B, BUB3, CABLES2, CAD, CALR, CAMK1, CAMK2A, CAMK2B, CAMK2G, CAMKK2, CAPZA1, CAPZB, CASP3, CBLL1, CCDC180, CCDC34, CCNA1, CCNA2,
CCNB1, CCNB2, CCNB3, CCND1, CCND3, CCNE1, CCNE2, CCNF, CCNG1, CCNG2, CCNT1, CCNT2, CD2AP, CDC123, CDC14A, CDC14B, CDC16, CDC20, CDC23, CDC25A, CDC25B, CDC25C, CDC27, CDC37, CDC42,
CDC45, CDC5L, CDC6, CDC7, CDCA2, CDCA3, CDCA5, CDCA8, CDK1, CDK11B, CDK13, CDK14, CDK2, CDK20, CDK4, CDK5, CDK5R1, CDK6, CDK8, CDKN1A, CDKN1B, CDKN2A, CDKN2AIP, CDKN2B, CDKN2C,
CDKN2D, CDKN3, CDT1, CENPE, CENPF, CENPH, CENPI, CENPO, CENPV, CEP55, CEP72, CEP76, CETN2, CHAF1A, CHAF1B, CHEK1, CHEK2, CHFR, CHUK, CIT, CKAP5, CKS1B, CKS2, CLASP1, CLASP2,
CLK3, CLK4, CLSPN, COPS5, CORO1A, CORO2A, CPAP, CRK, CSE1L, CSK, CSNK1A1, CSNK1E, CSNK2A1, CSNK2A2, CSNK2B, CTCF, CTCFL, CTNNB1, CTSV, CUL1, CUL2, CUL3, CUL4A, CUL7, CUL9,
CYLC2, DAPK1, DAPK2, DAPK3, DAZAP1, DBF4, DCLRE1A, DDB1, DDIAS, DDR2, DDX11, DGKZ, DHX15, DHX9, DLG1, DLGAP5, DNAJC9, DNMT1, DNMT3B, DSCC1, DSN1, DST, DTL, DVL1, DYNC1LI1,
DYRK1A, DYRK1B, DYRK2, DYRK4, E2F1, E2F2, ECT2, EGF, EGFR, EIF2S1, EIF4A3, EIF4E, EIF4EBP1, ELAVL1, ENO1, EP300, EPHA10, EPHB2, ERCC1, ERCC3, ERCC4, ERCC6L, ERN1, ERN2, ESPL1,
ESPN, ESR1, EXO1, EZH2, EZR, FANCA, FANCC, FANCD2, FANCG, FBXO5, FBXO6, FBXW7, FEN1, FKBP4, FMN2, FOXM1, FOXO4, FOXP3, FYN, FZR1, GALNT12, GAS1, GAS2L3, GAS7, GINS1,
GINS4, GML, GMNN, GPSM2, GRB2, GRK2, GRK5, GSK3B, GSN, GTSE1, H2AC4, H2AX, H2AZ1, H2AZ2, H2BC12, H2BC13, H2BC14, H2BC15, H2BC9, H3C1, H3C13, HASPIN, HAT1, HAUS1, HAUS6,
HAUS8, HDAC1, HDAC2, HDAC3, HDAC6, HECTD3, HELLS, HEMGN, HERC2, HINFP, HJURP, HMGB1, HMGB2, HMGXB4, HMMR, HNRNPA2B1, HPS5, HRAS, HSD17B3, HSP90AA1, HSP90AB1, HSPA2, HSPA4, HSPA5, HSPA8,
HUS1, IARS1, IGFBP3, IL1A, ILF3, ILK, INCENP, INPP5J, INPPL1, INSR, INTS13, INTS3, IRAK1, IRAK3, ITGA4, JAK1, JAK3, JARID2, JPT1, KALRN, KATNB1, KDM1A, KHDRBS1, KIF11, KIF14,
KIF15, KIF18A, KIF20B, KIF22, KIF23, KIF26B, KIF2B, KIF2C, KIFC1, KIT, KMT2A, KNL1, KNTC1, KPNA2, KSR2, LATS1, LATS2, LEF1, LIG1, LIG4, LIMK1, LMNB1, LMNB2, LSM6, LTK,
MAD1L1, MAD2L1, MAD2L1BP, MAD2L2, MAP2, MAP2K1, MAP2K6, MAP2K7, MAP3K1, MAP3K10, MAP3K11, MAP3K20, MAP3K21, MAP3K3, MAP3K7, MAP4, MAP4K3, MAP4K5, MAPK1, MAPK12, MAPK14, MAPK15, MAPK3, MAPKAPK3, MAPKAPK5,
MAPRE1, MAPRE2, MAPT, MARK2, MAST1, MAST2, MASTL, MATK, MAU2, MCM2, MCM5, MDC1, MDM2, MELK, MEN1, MID1, MIF, MIS12, MIS18A, MIS18BP1, MKI67, MLF1, MLH1, MLXIPL, MMS19,
MND1, MPHOSPH9, MRE11, MSANTD3, MSH2, MSH6, MTBP, MTOR, MYC, MYCBP2, MYO16, NAA15, NAE1, NANS, NASP, NBN, NCAPD2, NCAPD3, NCAPG, NCAPG2, NCAPH, NCK1, NCK2, NDC80, NDE1,
NDEL1, NEDD1, NEK1, NEK10, NEK11, NEK2, NEK3, NEK4, NEK5, NEK6, NEK8, NEK9, NF2, NIPBL, NLK, NME6, NOLC1, NPM1, NRBP1, NSD2, NSL1, NUF2, NUP37, NUP43, NUP93,
NUSAP1, NXF1, OIP5, ORC1, ORC6, OSM, PA2G4, PACSIN1, PAICS, PAK1, PAK4, PARD3B, PARP1, PAX5, PAXIP1, PBK, PCNA, PDCD6IP, PDS5A, PDS5B, PEBP1, PES1, PFAS, PHIP, PHKG2,
PIF1, PIMREG, PIN1, PINX1, PKM, PKMYT1, PKN1, PLEC, PLEKHA7, PLK1, PLK2, PLK4, PLS3, PMF1, PML, POC1A, POLA1, POLA2, POLE, POLQ, POT1, POU5F1, PPARGC1A, PPM1G, PPP1CA,
PPP1CB, PPP1CC, PPP2CA, PPP2CB, PPP2R1A, PPP2R5C, PPP3R2, PRAG1, PRC1, PRKAA1, PRKACA, PRKACB, PRKACG, PRKAR1B, PRKCA, PRKCB, PRKCD, PRKCE, PRKCI, PRKCQ, PRKCZ, PRKDC, PRKN, PRKX, PRMT5,
PRR11, PSMC3IP, PSMD1, PSMD10, PSMD2, PSMD4, PSMG2, PSRC1, PTK2, PTK7, PTPN11, PTPRC, PTPRG, PTTG1, RABL6, RAC1, RACGAP1, RAD1, RAD17, RAD21, RAD23B, RAD50, RAD51, RAD51C, RAD54B,
RAD54L, RAD9A, RAE1, RAN, RANBP1, RARA, RASA1, RASSF1, RB1, RBBP4, RBBP7, RBBP8, RBL1, RBM14, RBM38, RBPMS, RCC1, RDH12, RDX, REC8, RECQL4, RFC1, RFC4, RFWD3, RHOA,
RIOK3, RNF4, ROCK1, ROCK2, ROR1, RPA1, RPL24, RPL27A, RPS27L, RPS6, RPS6KA1, RPS6KB1, RPS6KC1, RRS1, RTN4, RUVBL1, RUVBL2, SACK1D, SACS, SART1, SASS6, SCYL3, SEC61B, SEH1L, SEPTIN2,
SET, SFN, SGK2, SGK3, SGO1, SGO2, SHC1, SIK1, SIK3, SIN3A, SKA1, SKA2, SKA3, SKIL, SKP2, SLBP, SLK, SMAD1, SMAD3, SMARCA4, SMC1A, SMC2, SMC3, SMC4, SNCA,
SNRPD1, SNW1, SOX2, SPAG5, SPC24, SPC25, SPDL1, SPTA1, SPTAN1, SPTBN1, SPTBN2, SPTBN4, SPTBN5, SRC, SRPK1, STAG1, STAG2, STAG3, STAT1, STAT5A, STAT5B, STIP1, STK11, STK25, STK26,
STMN1, STRA8, SUMO1, SUPT16H, SUV39H1, SUV39H2, SVIL, TACC3, TAF5, TAF5L, TAF7, TARS1, TCF3, TDRD7, TENT4A, TERF1, TERF2, TERF2IP, TEX14, TFAP4, TGFB1, TGFBR1, THRA, TICRR, TIMELESS,
TINF2, TIPIN, TIPRL, TLK1, TLK2, TMEFF1, TNKS, TNKS2, TOP1, TOP2A, TOP3B, TP53, TPR, TPX2, TRAF2, TRAF6, TRIB1, TRIB3, TRIM28, TRIP13, TRMO, TRRAP, TTBK2, TTK, TTN,
TUBA1B, TUBB, TUBG1, UBD, UBE2B, UBE2C, UBE2I, UBE2L3, UBE2N, UBE2S, UBR5, UHMK1, UIMC1, USP28, USP39, USP44, USP7, USP9X, VARS1, VRK1, VRK3, WDHD1, WDR5, WDR6, WDR76,
WEE1, WNK3, WNT9A, XPA, XPO1, XRCC2, XRCC5, XRCC6, YEATS4, YES1, YWHAB, YWHAE, YWHAG, YWHAH, YWHAQ, YWHAZ, ZW10, ZWILCH, ZWINT, ZZEF1
